# regulation of SREBP signaling pathway

Organism: Macaca mulatta
Source: Gene Ontology annotations
Aspect: biological process
Evidence codes: IEA electronic annotation

Any process that modulates the frequency, rate or extent of the SREBP signaling pathway.

Genes annotated directly (1):
- AMFR (autocrine motility factor receptor): involved in, IEA

Further genes annotated to more specific terms (5):
INSIG1, INSIG2, PAQR3, SPRING1, ZBTB7B

Identifier: GO:2000638
Synonyms: regulation of SREBP-mediated signaling pathway; regulation of SREBP-mediated signalling pathway
Parent terms: is a regulation of cellular response to stress; is a regulation of intracellular signal transduction
Regulates: regulates SREBP signaling pathway
Child terms with annotated genes: negative regulation of SREBP signaling pathway (2); positive regulation of SREBP signaling pathway (3)
